OAS2
Homo sapiens, miEAA, miRTarBase mature

microRNAs (19):
- hsa-miR-3616-5p
- hsa-miR-573
- hsa-miR-132-3p
- hsa-miR-4670-3p
- hsa-miR-148a-5p
- hsa-miR-4531
- hsa-miR-6823-3p
- hsa-miR-4635
- hsa-miR-6751-3p
- hsa-miR-335-5p
- hsa-miR-1199-5p
- hsa-miR-4306
- hsa-miR-7-5p
- hsa-miR-4644
- hsa-miR-620
- hsa-miR-185-5p
- hsa-miR-2114-3p
- hsa-miR-5192
- hsa-miR-1270
